# AT1G76880

Organism: Arabidopsis thaliana
Source: AGRIS AtRegNet

Confirmed direct targets, PMID 25533953 (12):
- BGLU46 (beta glucosidase 46)
- C4H (cinnamate-4-hydroxylase)
- FRA8 (Exostosin family protein)
- IRX6 (COBRA-like extracellular glycosyl-phosphatidyl inositol-anchored protein family)
- IRX9 (Nucleotide-diphospho-sugar transferases superfamily protein)
- LAC17 (laccase 17)
- MYB46 (myb domain protein 46)
- MYB83 (myb domain protein 83)
- PGSIP3 (plant glycogenin-like starch initiation protein 3)
- PHB (Homeobox-leucine zipper family protein / lipid-binding START domain-containing protein)
- PHV (Homeobox-leucine zipper family protein / lipid-binding START domain-containing protein)
- VND7 (vascular related NAC-domain protein 7)
